11606393-Table1
Homo sapiens, Enrichr library GeneSigDB

Study: PMID:11606393
Set type: gene signatures transcribed from tables of published papers
Resource: https://pubmed.ncbi.nlm.nih.gov/22110038/

Genes (10):
AC137834.2, CDK10, CDKN2A, EGR1, ITGA7, ITGB4, NME1, NME4, RAC2, RARG
